microRNA set: regulation of interleukin-8 production
Species: Homo sapiens
Database: miEAA, miRPathDB GO Biological process mature

microRNAs (4):
- hsa-miR-146a-5p
- hsa-miR-19a-3p
- hsa-miR-22-3p
- hsa-miR-34a-5p
